Organism: Caenorhabditis elegans
Source: WormEnrichr library Anatomic Associations WormBase 2018
Set type: genes associated with an anatomical structure

Genes (14):
- bus-1 (Acyltransferase)
- cdh-10 (Cadherin domain-containing protein)
- daf-6 (SSD domain-containing protein)
- dpy-23 (AP-2 complex subunit mu)
- egl-20 (Protein Wnt)
- egl-5 (Homeobox protein egl-5)
- hst-3.1 (Sulfotransferase domain-containing protein)
- lin-3 (EGF-like domain-containing protein;Protein lin-3)
- lin-48 (Transcription factor ovo-like homolog lin-48)
- pal-1 (Homeobox protein pal-1)
- peb-1 (FLYWCH-type zinc finger-containing protein peb-1)
- pha-4 (Defective pharyngeal development protein 4)
- sem-4 (Spalt-like protein sem-4)
- sox-2 (HMG box domain-containing protein;Transcription factor sox-2)

Gene set: K cell(WBbt:0004499)
